increased protein localization to nucleolus
Schizosaccharomyces pombe, PomBase single-locus phenotype annotations

A cell phenotype observed in the vegetative growth phase of the life cycle in which the localization of a protein to the nucleolus is increased.

Identifier: FYPO:0004356
Synonyms: increased protein localisation to nucleolus; increased protein localization to nucleolus during vegetative growth
Parent terms: is a abnormal protein localization to nucleolus

Genes whose perturbation gives this phenotype (2):
- grn1 (GTPase Grn1): grn1delta (deletion, cell growth assay) PMID:16251348
- clp1 (Cdc14 family protein phosphatase Clp1): clp1+ (wild_type, Overexpression, microscopy) PMID:15128870
